Organism: Macaca mulatta
Source: Gene Ontology annotations
Aspect: biological process
Evidence codes: IEA electronic annotation

Genes annotated directly (1):
- PON3 (paraoxonase 3): involved in, IEA

GO term: negative regulation of superoxide anion generation
Any process that stops, prevents, or reduces the frequency, rate or extent of enzymatic generation of superoxide by a cell.
Identifier: GO:0032929
Synonyms: down regulation of superoxide release; down-regulation of superoxide release; downregulation of superoxide release; negative regulation of superoxide release
Parent terms: is a regulation of superoxide anion generation; is a negative regulation of reactive oxygen species metabolic process
Regulates: negatively regulates superoxide anion generation
